GO term: longitudinal sarcoplasmic reticulum
Species: Rattus norvegicus
Database: Gene Ontology annotations
Description: The portion of the free sarcoplasmic reticulum consisting of longitudinal tubules that connect terminal cisternae.
Identifier: GO:0014801
Parent terms: is a cellular anatomical structure; part of sarcoplasmic reticulum
Aspect: cellular component
Evidence codes: IEA electronic annotation; ISO sequence orthology; ISS sequence or structural similarity

Genes annotated directly (2):
- Atp2a2 (ATPase sarcoplasmic/endoplasmic reticulum Ca2+ transporting 2): located in, ISO
- Dhrs7c (dehydrogenase/reductase 7C): located in, ISS; IEA; ISO
